Organism: Gallus gallus
Source: miRDB v6.0
Method: targets predicted by MirTarget, scored from 50 to 100; a score above 80 is most likely real

Predicted targets, score 80 to 90 (62):
- ADNP (activity dependent neuroprotector homeobox)
- AGPAT1 (1-acylglycerol-3-phosphate O-acyltransferase 1)
- APCDD1 (APC down-regulated 1)
- ARPC1A (actin related protein 2/3 complex subunit 1A)
- BEND4 (BEN domain containing 4)
- BEND6 (BEN domain containing 6)
- C6orf58 (chromosome 6 open reading frame 58)
- CCDC53 (coiled-coil domain containing 53)
- CD8A (CD8A molecule)
- CDK3 (cyclin dependent kinase 3)
- CEP97 (centrosomal protein 97)
- CIAPIN1 (cytokine induced apoptosis inhibitor 1)
- CLOCK (clock circadian regulator)
- CREB5 (cAMP responsive element binding protein 5)
- CRTC1 (CREB regulated transcription coactivator 1)
- CUX1 (cut like homeobox 1)
- DCAF4L2 (DDB1 and CUL4 associated factor 4 like 2)
- DERA (deoxyribose-phosphate aldolase)
- EDN3 (endothelin 3)
- EHF (ETS homologous factor)
- ENTPD3 (ectonucleoside triphosphate diphosphohydrolase 3)
- EPB41L4B (erythrocyte membrane protein band 4.1 like 4B)
- FOXP1 (forkhead box P1)
- FUBP1 (far upstream element binding protein 1)
- GAB3 (GRB2 associated binding protein 3)
- GAS1 (growth arrest specific 1)
- GLIS3 (GLIS family zinc finger 3)
- GRIA4 (glutamate ionotropic receptor AMPA type subunit 4)
- HEBP2 (heme binding protein 2)
- IL1RAPL2 (interleukin 1 receptor accessory protein like 2)
- ITGA8 (integrin subunit alpha 8)
- JCAD (junctional cadherin 5 associated)
- KBTBD8 (kelch repeat and BTB domain containing 8)
- KCNK16 (potassium two pore domain channel subfamily K member 16)
- KLHL1 (kelch like family member 1)
- KLHL36 (kelch like family member 36)
- KRAS (KRAS proto-oncogene, GTPase)
- LOC100859645 (glutathione S-transferase-like)
- LSM11 (LSM11, U7 small nuclear RNA associated)
- MASP1 (mannan binding lectin serine peptidase 1)
- MEOX1 (mesenchyme homeobox 1)
- NAALADL2 (N-acetylated alpha-linked acidic dipeptidase like 2)
- NDUFAF7 (NADH:ubiquinone oxidoreductase complex assembly factor 7)
- NHLRC1 (NHL repeat containing E3 ubiquitin protein ligase 1)
- NKX3-2 (NK3 homeobox 2)
- OXSR1 (oxidative stress responsive 1)
- PCNX1 (pecanex 1)
- PIK3C3 (phosphatidylinositol 3-kinase catalytic subunit type 3)
- PIKFYVE (phosphoinositide kinase, FYVE-type zinc finger containing)
- PLXDC2 (plexin domain containing 2)
- PPP3CB (protein phosphatase 3 catalytic subunit beta)
- RIT2 (Ras like without CAAX 2)
- SCP2 (sterol carrier protein 2)
- SCUBE2 (signal peptide, CUB domain and EGF like domain containing 2)
- SEH1L (SEH1 like nucleoporin)
- SLK (STE20 like kinase)
- ST6GALNAC1 (ST6 N-acetylgalactosaminide alpha-2,6-sialyltransferase 1)
- SUPT20H (SPT20 homolog, SAGA complex component)
- SYN3 (synapsin III)
- XKR4 (XK related 4)
- ZFC3H1 (zinc finger C3H1-type containing)
- ZNF507 (zinc finger protein 507)

Predicted targets, score 90 to 100 (10):
- ADH6 (alcohol dehydrogenase 6 (class V))
- SULF2 (sulfatase 2)
- ZAR1 (zygote arrest 1)
- NEIL3 (nei like DNA glycosylase 3)
- MDM2 (MDM2 proto-oncogene)
- KCNJ6 (potassium inwardly rectifying channel subfamily J member 6)
- BLCAP (bladder cancer associated protein)
- PLPPR5 (phospholipid phosphatase related 5)
- CETP (cholesteryl ester transfer protein)
- SSBP2 (single stranded DNA binding protein 2)

Transcript models since retired from RefSeq, score 80 or more (36):
XM_015281775, XM_015289537, XM_015277612, XM_015282345, XM_004938271, XM_015289573, XM_004944270, XM_015295639, XM_015284911, XM_015288992, XM_015296716, XM_015288991, XM_015295634, XM_015291402, XM_015289533, XM_015293121, XM_015285642, XM_015289203, XM_015296484, XM_004939433, XM_015293118, XM_003642478, XM_015293116, XM_015295638, XM_004942680,
XM_015296316, XM_015274891, XM_015278639, XM_004942677, XM_015288717, XM_004947050, XM_015295632, XM_414420, XM_015284891, XM_015289532, XM_015284892

microRNA: gga-miR-1388a-3p
